microRNA set: MIR831
Organism: Arabidopsis thaliana
Source: miEAA, miRBase Family precursor

microRNAs (1):
- ath-MIR831
